# MAFF (MAF bZIP transcription factor F)

Organism: Homo sapiens
Source: ChEA3 tissue library, circulatory
Content: genes co-expressed with the factor in samples of this tissue

Co-expressed genes (300):
RPSAP48 GMFB RNF168 SHOX STAG2 RP11-217O12.1 RP11-44M6.3 CACNA1D TPH1 SLC13A5 DNASE1 HEPACAM MZB1 RP4-569D19.5 DPPA4 NDUFV3 PDE11A PARD6B SLC25A37 FOXP1 SPG7 MSX1 GDPGP1 FBXL18 NCALD
USP8 SRSF6 ZC3H8 RP11-483E23.2 NDUFA5P10 HHLA1 KIN IGHD3-9 PPARA ZNF26 CD47 TNFSF13B AC009299.4 FLVCR1 IGFN1 CTD-2007N20.1 NEFMP1 MUC4 HNRNPH3P1 IGHV3-7 ZAN SALL1P1 IGLV7-46 MGAT4EP CEBPZOS
NECTIN4-AS1 SULT2A1 MTATP6P20 RP11-813B8.1 TRDV2 IGLV1-40 RP11-386B1.1 IGHV3-20 AC009965.1 CACNA1F IGKV1-6 ADAM6 RP11-797H7.6 CTD-3093B17.2 OR5D3 IGLV10-54 RP3-425C14.7 IGHV3-11 KCNJ15 ENPP7P13 KRTAP10-13P EIF5P2 UBL5P1 GAPDHP53 GOLGA6L16P
RP11-347H15.6 OR56A7P MTCO1P43 RP3-406C18.1 CNOT6L RP11-235D19.2 MTND4P14 AC008984.5 IGHV4-61 OR7E156P TRMT112P4 TRAV28 TAAR4P HSPA4 AP006288.1 GU182351.6 IGHV4-55 RP11-795A2.3 WASF5P RP11-646J21.7 CTD-2165H16.3 CABP2 MUC3A SLC22A6 FAM166AP9
NKX2-8 FAM197Y1P IGLV3-24 MRPL57P1 PHKG1P4 ELOCP11 ELOCP16 PDHA1P1 SNRPGP11 RP11-160K17.1 RP11-407N17.2 CROCC2 OR51A1P CETN1 BTBD9 ZPR1 IGLC1 ANKRD66 MTND4P1 OR7A17 RAD54L2 IGLV3-19 IGHV3-47 AC006022.4 FABP5P14
MTCO2P8 RP11-561N12.8 YIPF4 RP11-536P16.3 MUC5AC A2ML1 POTEH Z95114.7 GNRHR2 KRTAP10-9 TRBV2 RP4-808O4.2 HMGN2P46 MTCO1P9 TRBV18 RP5-892G5.2 IGLV4-60 IGKV1-16 FAM184B RRP15 ZNF397 RFPL4AP3 GOLGA6L22 RP11-812E19.9 SLC5A4P1
AC092580.2 LMOD3 REG1CP ZG16 AC079807.3 TSPY2 RP11-316E14.2 HNRNPDP2 RP11-38O23.4 SGK3 HNRNPA1P54 OR2A15P FAM169BP CTD-3020H12.3 PRR20FP RP11-1292F20.1 RP11-165D20.1 RP11-19P22.3 RP11-296L20.1 RP11-441G8.1 RP11-529I21.2 TSPY14P TSPY25P AC000111.5 RP11-707M1.9
NPM1P40 RP11-252C24.2 IGHA1 PTH2 MTND4P5 AC011155.1 IGLV1-47 RP11-698E18.1 ZNF302 PLCE1 PHB1P17 IGKV2-24 NEUROD2 CLIP1 GU182351.10 AE000660.4 WASF1P1 LRRC69 OR11L1 SCIMP RIPOR2 DLGAP3 LRAT CXCL14 RP11-667K14.8
RP11-358N4.3 SERPINA13P TPRX2 AOAH CNGA2 NWD1 RP11-756D7.1 DOCK7 AC005776.1 ADAM3B RP11-12D5.4 IL10RA GUSBP3 AC069513.1 OR7E94P OR4H6P FAABTP ATAD3C NPAP1P6 CH17-224D4.2 AC079753.4 SLC22A8 MTCYBP13 DAPP1 PSG2
RP4-725K1.1 IGLV2-14 NDUFS5P1 CCR2 MTCO3P40 RP11-128B16.5 IRAG2 IGHV3-13 FCRL3 ONECUT1 LRRK1 CATIP WNT9B RP11-551L14.4 IL12RB2 MS4A7 MC2R OR2L9P RASA4CP CR1 IGLJ3 CCDC200 HCFC2P1 MAVS RP11-229P13.2
ZNF20 RP11-192H23.4 BLNK CCDC60 XKR9 IGKV2-29 HMGB3P2 BX072566.1 OR3B1P SINHCAFP3 C4orf36 RP4-682E18.1 GPR82 GOLGA2P6 TLR7 CD84 TTC28 OR6N1 KIR2DS2 MUC2 OTX2 RP11-345F18.1 CTD-2324A24.2 STUM RPS6KA5
GSG1L IGHV3-33 RP11-163O19.16 ADGRE2 STRIP2 IFNK PLEKHA3 AC009060.1 OR8U3 LAIR1 AC109486.1 OR2M3 CTD-2206N4.4 PRR21 AGBL4 AC004813.1 BMPR1B SSTR2 MUC6 PCDHGA10 RP4-738P11.4 CTD-2036J7.1 MTCO1P20 FER1L5 YAF2
